microglial cell activation
Homo sapiens, Harmonizome dataset GO Biological Process Annotations 2015

The change in morphology and behavior of a microglial cell resulting from exposure to a cytokine, chemokine, cellular ligand, or soluble factor. (Gene Ontology, GO_0001774)

Link: http://amigo.geneontology.org/amigo/term/GO:0001774
Set type: biological process

Genes (12):
CLU, IL13, AZU1, CX3CR1, SNCA, TLR7, TLR2, TLR3, AIF1, IL4, JUN, TLR8
